Organism: Saccharomyces cerevisiae S288C
Source: Alliance of Genome Resources disease annotations
Evidence codes: IEA electronic annotation

Associated genes (8):
- PKC1 (protein kinase C): implicated via orthology, IEA based on Prkcb (Rno)
- NOP13 (Nop13p): marker via orthology, IEA based on Hnrnpa3 (Rno)
- NSR1 (Nsr1p): marker via orthology, IEA based on Hnrnpa3 (Rno)
- HMX1 (Hmx1p): marker via orthology, IEA based on HMOX1 (Hsa)
- EST2 (telomerase reverse transcriptase): marker via orthology, IEA based on Tert (Rno)
- CTS2 (putative chitinase): marker via orthology, IEA based on Chia (Rno) | implicated via orthology, IEA based on CHIT1 (Hsa)
- ARC35 (Arc35p): marker via orthology, IEA based on Arpc2 (Rno)
- CAR1 (arginase): marker via orthology, IEA based on Arg1 (Rno)

Disease: silicosis
A pneumoconiosis that is an inflammation and scarring of the upper lobes of the lungs causing nodular lesions resulting from inhalation of silica, quartz or slate particles.
Identifier: DOID:10325
Synonyms: pneumoconiosis due to silicates; silica pneumoconiosis; silicoses; silicotic fibrosis of lung
Parent terms: is a pneumoconiosis
